# SW954

Organism: Homo sapiens
Source: Harmonizome dataset DepMap CRISPR Gene Dependency
Set type: cell line
Association: gene-cell line associations by sensitivity of cell line to gene knockdown
Measurement: relative cell proliferation

cell line derived from Other Solid Cancers Tumour (Cell Model Passports, SIDM01157)

Genes (761):
KLKB1, SFT2D1, LTBP1, SCCPDH, GDF7, PRDM13, FGL2, CFAP43, UNKL, GATA5, CLEC4F, CCKAR, PRPSAP2, MEGF6, TINAGL1, SSTR3, PSME3IP1, SLCO1B3, NKX3-1, ANKRD30B, IL20, CDX4, GCG, CA4, KCNH8,
OR5P2, MMP26, PLA2G1B, HOXA4, USP13, PDP1, WDR90, LORICRIN, ANKRD35, SLC67A1, SCAMP5, ASB7, DVL3, BTNL8, AKAP7, MAP3K13, VGLL4, TMEM170B, SGMS2, TUBB6, RNF112, KCNT1, MARCKS, MDGA2, PDE6A,
PPP1R3C, SETD9, HINT2, RPL3L, GPR156, TIGD7, FGL1, CETN1, STUM, REXO4, LRRTM1, KAT2B, PHETA2, VPS26C, FBXW8, RASSF1, HOXD8, ST6GALNAC5, LANCL2, GABRE, DSC2, PFN3, PRSS58, MS4A5, TMEM108,
ADAD2, SERINC5, FBXL15, PRKX, TM4SF5, GALT, ABAT, NUP42, CHRNB2, CIMAP2, ZNF121, RIPPLY3, SORT1, CADPS2, KIRREL3, TOPAZ1, OTP, FSHB, EPHB6, CCDC70, DCAF4L1, CHGA, CEACAM21, SDCBP2, MYOT,
ABI1, HOXA7, FUT6, CALY, HS3ST1, ZNF234, TRMT44, WBP1L, SMYD2, DNAH11, OR10V1, PGLYRP1, LRP1, DOCK8, DYNC2I1, MLNR, SLC25A35, MYO3A, KLHDC1, LCE1D, CYBRD1, IQCC, AVP, PTGER3, SIT1,
ATCAY, PRG4, SLC12A1, SLC39A5, LIPM, RPGR, GRM2, PGAP2, NMRAL1, SYT5, DCAF12L2, CD38, RHOXF1, FSD2, WNT5B, RAB11B, ADCK2, PLEKHH1, NEMF, ENTPD3, B4GALT1, MRAS, BPIFB4, DENND2B, NUDT6,
USP44, FAM20A, LCTL, DRD2, LACTB, DKK3, PSMB9, ACAA1, TP53INP2, C20orf144, PLSCR2, OR51B6, NTN4, CAPN5, ZNF764, OTUD1, SMTNL2, ADGRG7, GRB14, ASRGL1, MAGEB3, SLC2A12, SCAMP2, NHERF2, GLIPR2,
RNF10, RTL8B, MRNIP, UNC5CL, BTBD6, JKAMP, RAB33B, EPM2AIP1, FREM3, SLC35F2, DMPK, GCFC2, C6orf132, SIX2, MLC1, ZNF488, TRPM6, HS3ST3B1, SMCO2, POF1B, DPP10, ATP2B4, KCNC4, HSF5, FYTTD1,
EDC3, EPHB1, TBC1D13, MPG, THAP9, GARIN1B, MYO1F, NEURL1B, PKIB, PGLYRP4, DGLUCY, HIP1, PRM2, PCSK9, ITGB2, PCDHB1, POFUT2, MS4A6E, CALCRL, AICDA, ERO1A, SMC1B, ZCCHC10, KRTAP20-2, HTRA2,
RC3H2, SERTAD4, OR1L6, NSUN5, PLK5, GABRG2, CHST12, ATF7IP2, SCX, MLKL, SYNGR3, TP63, TBC1D9B, TCEAL5, SIM1, ZIC4, NMBR, CHN2, PRLR, PRSS35, NES, ZNF618, GAB4, TBX3, GAS1,
DRD5, TAFA4, OR10W1, PRRC2B, CFTR, ARHGAP29, PTH2, KLK1, AGRN, TBC1D10B, MTDH, NSMF, ZNF469, GIMAP2, LPXN, ERCC5, ATP6V0E2, IQCH, NIPSNAP3B, KLK10, MEFV, OTC, ABHD15, MYOF, CCDC102A,
RTN1, SYCE1L, RITA1, JADE3, EXTL2, SEMG2, ZNF416, VCPKMT, GHR, TAS2R19, SIK1, HMCN1, PCDHGA8, RNF208, GP5, KCNQ2, DIPK1A, GADD45G, OGFOD3, DNAH3, DPP7, RBM23, TMEM215, CDK14, HECTD3,
PAPLN, ARL4C, ARHGAP10, RNF157, TRIM56, CMYA5, GOLGA3, IL17B, SERPINB1, FAM219B, DEFB136, SVIP, NRGN, MTMR7, TCEA2, ADGRE5, IGFBP1, CARMIL3, NR1H4, ZNF263, DACH2, FAM110C, RBKS, GPSM1, BCL9,
RTL10, ZNF556, ARHGEF18, HYAL4, KRTAP22-2, TPST2, USP30, GSTM4, H2AZ2, TACC2, OR1E1, RPE65, CCDC160, ADAMTS2, TLX1, MS4A2, PGRMC1, FNDC3B, TIGD3, ZNF713, FBP1, GSC2, OLIG3, GSTM3, LRP2,
EFHC1, CBX8, TTC28, EHHADH, ZNF648, GDAP2, INSYN2A, TBXA2R, TSPAN13, TAMALIN, EIF2AK2, HTRA1, CYTL1, CPNE6, TEKT3, LNPEP, ATOSA, TPH1, MYO5B, IL36B, ASPRV1, AQP3, GAD1, XPNPEP3, MRAP2,
MROH7, HELZ, CCDC177, CACHD1, ODAD1, SOX15, PDIA2, MAN2A2, PRTFDC1, FAM229A, DEFB129, FAM216A, SMURF1, MYOZ2, FAM174C, CANT1, HLA-DQB2, PTBP2, NNMT, SOST, OR2W1, KLHL29, LBX1, BAIAP3, PPM1N,
ERP29, TOMM20L, PXDC1, GAB1, CNPY1, DDX60L, CFAP77, KCND3, LRRC57, ZIK1, HTRA3, PAFAH1B3, CARHSP1, CD209, ENDOV, CXXC5, CCDC30, TBL2, XAGE3, ESYT1, LRRC27, OTUD6A, KLF2, SLC13A1, CHAC2,
FN3KRP, PGAP1, ITGB6, CCSER1, SH3PXD2A, TWIST1, PLXNB1, LGR6, RMND5A, ATP1A3, CEP290, CACUL1, OR5A2, ITPKB, ASTN1, KLC1, SLC41A1, SLC10A3, PCDHB13, SYNC, TROAP, UBTD2, SLC25A27, GPR32, ARFGEF3,
ADHFE1, KCTD4, RGSL1, MYL7, C10orf53, APLNR, EFCAB3, CPT2, CELA2B, IGFBP5, PLCB2, PCDHB6, OR5L2, KBTBD3, ABCG1, HS3ST3A1, TMPRSS4, MSLN, OR8J3, DMD, ERBB3, CLCA1, ZFAND3, FICD, PSG4,
PRKN, PCED1B, LRFN4, SRC, CACNA2D2, ATP8B4, DNASE1, FFAR4, ZNF575, SYCE1, FADS6, GUCY1A1, AZGP1, B4GALT2, SFXN4, DECR1, CNTN3, GSTA2, PEX14, IFI27L1, SRPK1, STAR, CASKIN2, LRIG1, TMEM89,
OR8B8, ZFP42, ULK1, APOE, TNFRSF13C, RNASET2, CHRND, CXXC4, CDH9, MAFF, CXCL9, ADCYAP1R1, ERBB2, RASGRF2, EXT1, NPB, CHIC2, PDXP, CLVS1, WDR93, TMEM117, TOP3B, EGLN1, SSH1, ANKRA2,
ARHGAP1, RPUSD2, BTN1A1, ENDOG, MICU3, MASP2, BICDL1, LRRC8E, NACAD, XK, KCNS1, ENOX2, SIX6, SNED1, CTNND2, EFHC2, ZNF555, ZFHX4, C1orf87, CLDN7, CES1, CIMIP4, VWF, DCAF17, SPRED3,
SCUBE2, RILP, PCDHA8, RIMKLA, UBE2G1, TSPYL1, TRMT61B, FOXJ1, DGUOK, ZFAND2B, GDPD5, ZFP69B, OR7E24, KRT71, CLIP2, BTBD2, OR52I1, ECM2, ESPNL, H4C13, IL18RAP, CNNM1, ECH1, PNPLA3, ADTRP,
MAF, IL13, FNDC3A, SCIMP, LPAR3, NFASC, TMIGD3, GPR158, OR5B17, KCNK4, APOOL, KCNJ11, PRKAR1A, GRB7, KCNE1, CUL4A, COX7B2, RGS13, HELZ2, CHEK2, RINL, TFF2, BOD1, PDSS1, NT5C,
ECE1, C11orf91, PCARE, IFI44L, ADGRA2, SLC19A3, MTCH1, TNFSF12, NIPAL4, RCAN3, SELENOV, UNC5C, SCGB2B2, BST1, ARFIP2, TECPR2, RIMKLB, NUDT3, C1orf226, COMMD8, FOXN4, RANBP9, C1QTNF7, LYRM1, TECPR1,
USP26, NUPR2, RD3L, MESP2, RDH14, RBM20, GID4, RECQL5, RIN1, SLC34A1, CARMIL2, RAG1, CDC42EP1, SMIM5, DHCR24, MAGEA12, GLB1L, SLC22A7, DSP, CAPNS1, RCCD1, TOP6BL, ABHD2, GPATCH2, TRANK1,
ACTN2, UQCR11, ARFGAP3, EXOC3L1, GKN1, REEP1, PCDH19, TOM1, CYP2A7, CMIP, IGFBP6, FGD3, SSTR4, FFAR1, TMEM236, LTB4R, CDC42EP4, OR5B21, WDR17, ST8SIA6, MMAA, CCT8L2, FBXO30, DLEC1, ERICH3,
NACC2, SPATA31A1, HOXD13, CST9L, AP1M2, ISOC2, CA7, OSBPL5, MANF, BMAL1, MTARC1, CHRNA2, CLEC4A, PRDM8, TRIM43, PRKCQ, ZFHX2, H2AC25, GPSM2, ETFRF1, ZRANB1, FAM171B, NIPAL2, ZNF726, PIPOX,
LRCH1, PZP, TSPAN5, TAF9, PROKR2, SAXO5, MTNR1B, TMEM60, ARL13A, SLCO1A2, ARB2A, LRRC7, DNM1, RPRML, PARP9, DIPK1B, CLDN19, GRHL2, CYP2C9, PFN2, TEX11, ACOT12, CIMIP1, SLC6A16, SHROOM3,
KLF7, APC2, PI4K2B, CLCN4, PTPRF, UIMC1, PGRMC2, CYB561D1, OTUD3, PTK2B, CD109, ABCC11, EFCAB9, CHPF2, SIRT4, RAB11FIP1, JRKL, ITLN1, RBFOX1, GRIK1, OVGP1, KIF19, SLC25A31, TPM1, URGCP,
DEFB110, LRRC4, AGBL1, CFAP157, EGR2, C7orf33, ARSD, USP33, OOSP2, EBLN1, CISH

Link: https://depmap.org/portal/cell_line/ACH-001400
